PMC4312014-pone.0117522.s009.xls-Up 1 2-Gene Symbol
Homo sapiens, Enrichr library Rummagene signatures

Study: PMC4312014
Set type: gene sets mined from supplementary tables of open-access papers
Resource: https://rummagene.com/

Labelled up (186):
ABCC10 ABCC2 ABLIM3 ACER2 ACTA2 ACVR2B ADCY4 AFAP1L1 ANGPTL4 ANKRD52 ARMCX1 ARRB1 ASB13 BHLHE40 BMP2K BPHL C3AR1 CASTOR1 CCND2 CCRL2 CD276 CD82 CDC37L1 CDC42EP2 CEACAM1
CEACAM5 CEACAM6 CEACAM7 CHD7 CHMP4B CHMP4BP1 CHN2 CLN8 CLSTN3 CNEP1R1 COLGALT1 CTSL CTSV DCBLD1 DCP2 DHRS7 DIAPH2 DICER1 DNAAF9 DUSP4 DYNLT5 DYSF EGFR EHD1 EMP1
EPHA4 ERO1A FAM171A1 FAM222B FAS FLVCR2 GAN GDPD5 GRK5 GSN GTF2B HBP1 HIPK3 HMGCS1 HOXB3 HOXB8 HSD17B10 IAH1 ICAM1 IFI27 IFI27L1 IFI27L2 IL10RB IL6R INSIG1
KANK3 KCTD13 KCTD20 KDR KLF13 KLHL6 LBH LIPG LMBR1L LNPK LONRF1 LRRC32 LSS MINK1 MMP15 NACC2 NADSYN1 NBEAL2 NECAP1 NOSTRIN NPC1 NR1H2 NRP2 OAS1 OR1L8
ORAI3 PBXIP1 PCDH12 PCTP PDCD1LG2 PDE2A PHLDB1 PIK3IP1 PIK3R2 PKD1L1 PLA2G15 PLAG1 PLD1 PLEKHG1 PLSCR4 PLXNB2 PPP2R1B PRKAB1 PRKCD PRRG1 PSG1 PSG3 PSG4 PSG6 PSG7
PSG8 PSG9 PTPN21 PTPRM PUDP RAB11FIP2 RALA RAMAC RAMACL RASGRP3 RHBDF1 RHOBTB1 RIN2 RNASET2 RNF187 RNF38 S1PR1 SESN1 SFT2D1 SH2D3C SLC17A5 SLC2A14 SLC2A3 SLC35D2 SLC39A6
SLC46A3 SLC66A3 SNCG SPRED1 SRD5A3 STRADB TAP1 TBC1D8 TGFBR2 THSD4 TLR6 TM6SF1 TMC7 TMED5 TMEM37 TMEM63B TNFAIP1 TNFRSF10A TNFRSF10B TNFRSF10C TNFRSF10D TNFRSF21 TNFSF4 TNRC6B TRIB1
TRIM8 TSPAN9 VWF WDR37 WFS1 YAE1 ZBTB34 ZDHHC9 ZFP57 ZNFX1 ZSWIM6
